occult macular dystrophy
Danio rerio, Alliance of Genome Resources disease annotations

A macular degeneration that is characterized by a central cone dysfunction leading to a loss of vision with a normal fundus and normal fluorescein angiography findings.

Identifier: DOID:0050578
Synonyms: OCCULT MACULOPATHY; OCMD; OMD
Parent terms: is a macular degeneration
Evidence codes: IEA electronic annotation

Associated genes (2):
- rp1l1a (rp1 like 1a): implicated via orthology, IEA based on RP1L1 (Hsa)
- rp1l1b (rp1 like 1b): implicated via orthology, IEA based on RP1L1 (Hsa)
